Gene set: Skin Callus
Species: Homo sapiens
Database: Harmonizome dataset DisGeNET Gene-Disease Associations
Link: https://www.disgenet.org/browser/0/1/0/C0376154
Set type: disease
Association: gene-disease associations curated from genetic association studies
Measurement: genetic association by data aggregation from genome-wide association and other genetic association studies

Genes (145):
SGSM3, PRDX1, PTRH1, WNT5B, ALOX5, GLI2, PECAM1, BMP7, SMAD1, CCDC6, TRPV1, ERF, CLOCK, TLCD3B, WWP1, ADM, SEMA3A, CAPG, GH1, BMP2, UGT1A5, EXOSC3, TNFRSF11B, BDNF, LRIT1,
SMAD2, STS, ANGPT2, PHB2, UGT1A10, UGT1A1, UGT1A7, FGFR3, GIT1, ADRB2, CDKN2A, ME1, SQSTM1, NPS, NSD1, PGC, GARS1, SOST, S100A10, STRAP, RORC, PTH, RBBP4, UGT1A4, MYB,
TLR4, EFNB1, PDGFB, TRAP, BEST1, PTX3, PCNA, PPA1, SOX2, TFF3, IL1B, POTEF, GLI1, SOD1, FOXO1, CALCA, PHOSPHO1, BMP4, SHCBP1, PRRX1, REM1, SI, NELL1, TRIT1, NR1H4,
MSTN, CD38, PTGS2, FGF2, UGT1A9, IFNG, UGT1A8, BMP6, IGF1, CTSB, ESR1, CD34, EPHA5, PAEP, DMD, KRT7, MT-CO2, UGT1A3, PAM, CTNNB1, RUNX2, MGAM, MAP2K7, RUNX1, VEGFA,
BECN1, IL6, MDK, SLC25A19, IFT80, KRT6A, IFITM5, ERLEC1, TGFB1, DMP1, GDF2, CAT, STAT5A, WNT4, SMAD6, UGT1A6, MLST8, SEMA4D, BFAR, GUSB, SOX9, NES, SPINK6, ADCYAP1, MKS1,
VDR, MBL2, GLB1, PTOV1, CYP24A1, MMP12, CXCL12, TNF, MMP7, BGLAP, FGF23, AQP5, BMPR2, PDLIM7, KRT16, SIL1, CASR, NGF, ACTB, POU2F2
